Organism: Mus musculus
Source: miEAA, miRTarBase mature

microRNAs (11):
mmu-miR-5135 mmu-miR-298-5p mmu-miR-3099-3p mmu-miR-1199-5p mmu-miR-759 mmu-miR-139-5p mmu-miR-546 mmu-miR-709 mmu-miR-3089-5p mmu-miR-3082-5p mmu-miR-1195

microRNA set: Ldlrad2
